# Cranioschisis MP:0000919

Organism: Mus musculus
Source: Enrichr library MGI Mammalian Phenotype Level 4 2024
Set type: genes associated with a phenotype
Resource: http://www.informatics.jax.org/

Genes (9):
Celsr1, Kdm6a, Tfap2a, Foxi3, Grhl2, Apaf1, Cycs, Casp3, Zic3
